# yellow bone marrow

Organism: Homo sapiens
Source: Harmonizome dataset TISSUES Text-mining Tissue Protein Expression Evidence Scores
Set type: tissue
Association: protein-tissue associations from automated text-mining of biomedical literature
Measurement: association by text-mining

Ordinary bone marrow of the kind in which the fat cells predominate. (BRENDA Tissue and Enzyme Source Ontology, BTO_0000635)

Genes (15):
PFAS, FOXC1, DSE, LIF, FTO, COL6A1, AMD1, GBA1, HBB, MGP, COL1A2, MAPK14, CXCL12, NES, SMUG1
